NUP62CL (Homo sapiens): relations recorded in curated interaction databases

NUP62CL interacts with AGR2 (IntAct/BioGRID) [PMID 25416956, 32296183]; APP (BioGRID) [PMID 21832049]; BANP (BioGRID) [PMID 33961781]; BPTF (BioGRID) [PMID 33961781]; CENPU (BioGRID) [PMID 33961781]; CFAP184 (BioGRID) [PMID 33961781]; CIT (BioGRID) [PMID 33961781]; COG6 (BioGRID) [PMID 33961781]; CTAG1A (BioGRID) [PMID 33961781]; CTAG1B (BioGRID) [PMID 33961781]; DVL2 (IntAct/BioGRID) [PMID 27107012]; ELAVL1 (BioGRID) [PMID 19322201]; FKBP15 (BioGRID) [PMID 33961781]; FOXP1 (BioGRID) [PMID 33961781]; GCG (BioGRID) [PMID 33961781]; HIVEP2 (BioGRID) [PMID 33961781]; HNF4A (BIND) [PMID 14988562]; KIF5A (BioGRID) [PMID 33961781]; MAP7 (BioGRID) [PMID 33961781]; MXD3 (IntAct/BioGRID) [PMID 28514442, 33961781]; NAV1 (BioGRID) [PMID 33961781]; NPHP3 (BioGRID) [PMID 33961781]; NUP54 (IntAct/BioGRID) [PMID 28514442, 31515488, 33961781]; NUP58 (IntAct/BioGRID) [PMID 28514442, 33961781]; NUP88 (IntAct/BioGRID) [PMID 28514442, 33961781].
NUP62CL interacts with OGT (IntAct/BioGRID/HPRD) [PMID 16189514, 25416956, 26871637, 33961781]; PAX5 (BioGRID) [PMID 33961781]; PHF21A (BioGRID) [PMID 33961781]; POU6F2 (IntAct/BioGRID) [PMID 32296183]; SNAPIN (IntAct/BioGRID) [PMID 32296183]; SUGP2 (BioGRID) [PMID 33961781]; TET2 (BioGRID) [PMID 33961781]; TET3 (BioGRID) [PMID 33961781]; TOX3 (BioGRID) [PMID 32296183]; TRIM24 (BioGRID) [PMID 33961781]; WASH3P (BioGRID) [PMID 33961781]; WASHC1 (BioGRID) [PMID 32296183]; ZNF518A (BioGRID) [PMID 33961781].